Compounds and their targets, Probes & Drugs
Organism: Homo sapiens
Each line gives the genes, then the name.

G6PD (cellular pActivity 4.8) -> PD150788
G6PD (cellular pActivity 5.28) -> PD102035
G6PD (cellular pActivity 5.48) -> EPIALLOPREGNANOLONE
G6PD (cellular pActivity 6.1) -> G6PD activator AG1
G6PD (inhibitor) -> GLYCOLIC ACID
G6PD (inhibitor) -> METAZAMIDE
GAA (biochemical pActivity 4.25) -> WAY-312982
GAA (biochemical pActivity 4.25) -> PD232597
GAA (biochemical pActivity 4.25); ALDH1A1 (biochemical pActivity 4.6); FTL (biochemical pActivity 4.5) -> PD129849
GAA (biochemical pActivity 4.25); FBA (biochemical pActivity 4.75); LEF (biochemical pActivity 5.3) -> PD231500
GAA (biochemical pActivity 4.25); FTL (biochemical pActivity 4.6) -> WAY-344534
GAA (biochemical pActivity 4.25); HSD17B10 (biochemical pActivity 5.4); MAPT (biochemical pActivity 7.65) -> WAY-330661
GAA (biochemical pActivity 4.25); IMPA1 (biochemical pActivity 7.7) -> PD230403
GAA (biochemical pActivity 4.25); LMNA (biochemical pActivity 7.3); ALDH1A1 (biochemical pActivity 4.35) -> PD230763
GAA (biochemical pActivity 4.25); NAMPT (biochemical pActivity 5.48); NS1 (biochemical pActivity 6.55) -> Nampt activator-1
GAA (biochemical pActivity 4.25); POLB (biochemical pActivity 4.05) -> WAY-616133
GAA (biochemical pActivity 4.25); RORC (biochemical pActivity 5.25); ALDH1A1 (biochemical pActivity 5.1) -> WAY-311794
GAA (biochemical pActivity 4.27); LOX (biochemical pActivity 6.0) -> N-Methyl-1-deoxynojirimycin
GAA (biochemical pActivity 4.3) -> WAY-329914
GAA (biochemical pActivity 4.3) -> WAY-298023
GAA (biochemical pActivity 4.3) -> PD228670
GAA (biochemical pActivity 4.3); AMPC (biochemical pActivity 5.0); LMNA (biochemical pActivity 5.25) -> PD231727
GAA (biochemical pActivity 4.3); AMPC (biochemical pActivity 5.45); ALDH1A1 (biochemical pActivity 4.65) -> PD226624
GAA (biochemical pActivity 4.3); AMPC (biochemical pActivity 6.2); HTT (biochemical pActivity 6.1) -> WAY-350313
GAA (biochemical pActivity 4.3); HSD17B10 (biochemical pActivity 4.8) -> PD230379
GAA (biochemical pActivity 4.3); KDM4E (biochemical pActivity 4.55) -> ML204 Analog
GAA (biochemical pActivity 4.3); L3MBTL1 (biochemical pActivity 5.3); NS1 (biochemical pActivity 4.85) -> WAY-340034
GAA (biochemical pActivity 4.3); MAPT (biochemical pActivity 4.65) -> WAY-352374
GAA (biochemical pActivity 4.3); MAPT (biochemical pActivity 5.5); TP53 (biochemical pActivity 5.2) -> PD233038
GAA (biochemical pActivity 4.35) -> PD004097
GAA (biochemical pActivity 4.35) -> WAY-624681
GAA (biochemical pActivity 4.35) -> WAY-624493
GAA (biochemical pActivity 4.35); ALDH1A1 (biochemical pActivity 4.5) -> WAY-303956
GAA (biochemical pActivity 4.35); FTL (biochemical pActivity 4.5) -> WAY-328031
GAA (biochemical pActivity 4.35); HTT (biochemical pActivity 6.2); KDM4E (biochemical pActivity 4.4) -> WAY-644906
GAA (biochemical pActivity 4.4) -> WAY-642295
GAA (biochemical pActivity 4.4) -> WL-183883
GAA (biochemical pActivity 4.4); ALDH1A1 (biochemical pActivity 4.4); RORC (biochemical pActivity 4.45) -> WAY-626490
GAA (biochemical pActivity 4.4); ALDH1A1 (biochemical pActivity 4.55) -> WAY-625547
GAA (biochemical pActivity 4.4); ALDH1A1 (biochemical pActivity 4.8); MAPK1 (biochemical pActivity 5.75) -> WAY-613347
